Set: YTHDC1
Species: Homo sapiens
Database: Enrichr library BioPlex 2017
Set type: proteins that physically interact with the named protein or belong to its complex
Resource: http://bioplex.hms.harvard.edu/

Genes (16):
H1-6, ELAVL2, SNIP1, CLK3, RBMX, NXF2, SNRNP70, RALYL, GSPT2, NKAPD1, TRA2A, FBXW11, CLK2, CDX1, ZC3H18, APOBEC3D
